histone H3K14ub reader activity
Rattus norvegicus, Gene Ontology annotations

A histone reader that recognizes a histone H3 ubiquitinated at lysine 14.

Identifier: GO:0140258
Synonyms: H3-K14ub reader activity
Parent terms: is a histone H3 reader activity
Aspect: molecular function
Evidence codes: ISO sequence orthology; ISS sequence or structural similarity

Genes annotated directly (3):
- Suv39h1 (SUV39H1 histone lysine methyltransferase): enables, ISO
- Dnmt1 (DNA methyltransferase 1): enables, ISS; ISO
- Suv39h2 (SUV39H2 histone lysine methyltransferase): enables, ISO
